NCI-H1975
Homo sapiens, Harmonizome dataset Klijn et al., Nat. Biotechnol., 2015 Cell Line Gene Mutation Profiles

Set type: cell line
Association: gene-cell line associations by mutation of gene in cell line
Measurement: single nucleotide polymorphism by microarray

Genes (126):
SPATC1L, TNNT1, YTHDC2, NTPCR, POLR2B, WDCP, SLC36A1, EPHA1, CIART, KRT5, ATF7IP, FBXO41, JCAD, MXRA8, LRRC24, GPC6, ZGRF1, PVRIG, TBC1D10C, KIF20A, IKZF1, CCR7, DNHD1, THSD4, GOLIM4,
PIGX, STEAP3, DTNBP1, GCLC, GAD1, PPL, ESRP1, DMKN, LEF1, SNTA1, ZNF33B, LONP2, MATR3, ELFN2, ITGB7, LINC02874, TNS3, NCKAP1L, SAMD4A, PTPN23, TOP2B, CCN5, TNFRSF25, FYN, MYBL1,
PCDHB13, GLMN, PIGV, LY9, LEO1, ABLIM3, CD6, BRWD1, TTLL12, PIKFYVE, PIK3CA, ENTPD7, TOP3A, LAT, EVC, IPO13, INPP5B, FHL2, KRT79, EME2, DICER1, YPEL3, ZNF469, GUK1, EGFR,
MUC16, APC, ZNF836, ABCD4, CTTN, ZNF534, CCDC50, CDKN2A, KRT75, BORCS6, DYNC2H1, FMNL1, PCDHGA9, IRF4, RASSF9, FAM120A2P, MAP3K3, ANKS3, CASC3, TLN2, UBR1, SERINC3, MYCBP2, PCNX1, AKAP11,
STAT2, SASH3, PER2, IGF1R, PRRC2C, SATB1, TP53, GOLGA3, SMG1, XAB2, NEDD1, RASAL3, STN1, MAP3K6, PLK5, ITK, RBM19, TOGARAM1, SACS, CEP350, ARHGEF40, BTD, ANKS6, CD53, PHETA1,
TMX3
